14691248
Mus musculus, miEAA, miRBase Pubmed precursor

microRNAs (17):
mmu-mir-101b, mmu-mir-138-1, mmu-mir-138-2, mmu-mir-322, mmu-mir-323, mmu-mir-324, mmu-mir-325, mmu-mir-328, mmu-mir-329, mmu-mir-335, mmu-mir-337, mmu-mir-341, mmu-mir-342, mmu-mir-344-1, mmu-mir-345, mmu-mir-346, mmu-mir-350
